Disease: Cap Myopathy
Species: Homo sapiens
Database: DisGeNET, all sources
UMLS: C3710589
Class: Disease or Syndrome; Congenital Abnormality

Score 0.3 or more (3):
- TPM2 (tropomyosin 2)
- TPM3 (tropomyosin 3)
- MYPN (myopalladin)

Score below 0.1, mostly text-mined (6):
ACTA1, ACTB, BMI1, NEB, TPM1, SELENON
